GOBP_VIRAL_GENOME_REPLICATION
Mus musculus, MSigDB 2026.2.Mm, GO biological process

viral genome replication

Exact source: GO:0019079

Members (110):
- Adar (adenosine deaminase, RNA-specific)
- Adarb1 (adenosine deaminase, RNA-specific, B1)
- Aicda (activation-induced cytidine deaminase)
- Apobec3 (apolipoprotein B mRNA editing enzyme, catalytic polypeptide 3)
- Atg16l1 (autophagy related 16 like 1)
- Atg16l2 (autophagy related 16 like 2)
- Atg5 (autophagy related 5)
- Atg7 (autophagy related 7)
- Banf1 (BAF nuclear assembly factor 1)
- Bcl2 (B cell leukemia/lymphoma 2)
- Bst2 (bone marrow stromal cell antigen 2)
- Ccl5 (C-C motif chemokine ligand 5)
- Ccl8 (C-C motif chemokine ligand 8)
- Ccnk (cyclin K)
- Cnot7 (CCR4-NOT transcription complex, subunit 7)
- Ddb1 (damage specific DNA binding protein 1)
- Ddx3x (DEAD box helicase 3, X-linked)
- Ddx5 (DEAD box helicase 5)
- Ddx56 (DEAD box helicase 56)
- Dicer1 (dicer 1, ribonuclease type III)
- Eif2ak2 (eukaryotic translation initiation factor 2-alpha kinase 2)
- Eif2ak4 (eukaryotic translation initiation factor 2 alpha kinase 4)
- Fam111a (family with sequence similarity 111, member A)
- Fbxl2 (F-box and leucine-rich repeat protein 2)
- Fkbp6 (FK506 binding protein 6)
- Fmr1 (fragile X messenger ribonucleoprotein 1)
- Gas6 (growth arrest specific 6)
- Gbp7 (guanylate binding protein 7)
- Gm11772 (predicted gene 11772)
- Grk2 (G protein-coupled receptor kinase 2)
- Hacd3 (3-hydroxyacyl-CoA dehydratase 3)
- Hmga2 (high mobility group AT-hook 2)
- Ifi207 (interferon activated gene 207)
- Ifih1 (interferon induced with helicase C domain 1)
- Ifitm1 (interferon induced transmembrane protein 1)
- Ifitm2 (interferon induced transmembrane protein 2)
- Ifitm3 (interferon induced transmembrane protein 3)
- Ifitm6 (interferon induced transmembrane protein 6)
- Ifitm7 (interferon induced transmembrane protein 7)
- Ifnb1 (interferon beta 1, fibroblast)
- Ifnl3 (interferon lambda 3)
- Ift80 (intraflagellar transport 80)
- Ilf3 (interleukin enhancer binding factor 3)
- Inpp5k (inositol polyphosphate 5-phosphatase K)
- Isg15 (ISG15 ubiquitin-like modifier)
- Isg20 (interferon-stimulated protein)
- Kpna6 (karyopherin subunit alpha 6)
- Larp1 (La ribonucleoprotein 1, translational regulator)
- Ltf (lactotransferrin)
- Mavs (mitochondrial antiviral signaling protein)
- Mir24-1 (microRNA 24-1)
- Mir24-2 (microRNA 24-2)
- Mir378a (microRNA 378a)
- Mir93 (microRNA 93)
- N4bp1 (NEDD4 binding protein 1)
- Notch1 (notch 1)
- Nr5a2 (nuclear receptor subfamily 5, group A, member 2)
- Oas1a (2'-5' oligoadenylate synthetase 1A)
- Oas1c (2'-5' oligoadenylate synthetase 1C)
- Oas1d (2'-5' oligoadenylate synthetase 1D)
- Oas1e (2'-5' oligoadenylate synthetase 1E)
- Oas1f (2'-5' oligoadenylate synthetase 1F)
- Oas1h (2'-5' oligoadenylate synthetase 1H)
- Oas2 (2'-5' oligoadenylate synthetase 2)
- Oas3 (2'-5' oligoadenylate synthetase 3)
- Oasl1 (2'-5' oligoadenylate synthetase-like 1)
- Oasl2 (2'-5' oligoadenylate synthetase-like 2)
- Pcbp1 (poly(rC) binding protein 1)
- Pcbp2 (poly(rC) binding protein 2)
- Pde12 (phosphodiesterase 12)
- Phb1 (prohibitin 1)
- Pkn2 (protein kinase N2)
- Plscr1 (phospholipid scramblase 1)
- Ppia (peptidylprolyl isomerase A)
- Ppid (peptidylprolyl isomerase D (cyclophilin D))
- Ppie (peptidylprolyl isomerase E (cyclophilin E))
- Ppih (peptidyl prolyl isomerase H)
- Ppp1r15a (protein phosphatase 1, regulatory subunit 15A)
- Prkn (parkin RBR E3 ubiquitin protein ligase)
- Prox1 (prospero homeobox 1)
- Rad23a (RAD23 homolog A, nucleotide excision repair protein)
- Rnasel (ribonuclease L (2', 5'-oligoisoadenylate synthetase-dependent))
- Rsad2 (radical S-adenosyl methionine domain containing 2)
- Setdb1 (SET domain, bifurcated 1)
- Shfl (shiftless antiviral inhibitor of ribosomal frameshifting)
- Slc38a8 (solute carrier family 38, member 8)
- Slpi (secretory leukocyte peptidase inhibitor)
- Smarcb1 (SWI/SNF related BAF chromatin remodeling complex subunit B1)
- Smc5 (structural maintenance of chromosomes 5)
- Smc6 (structural maintenance of chromosomes 6)
- Srpk1 (serine/arginine-rich protein specific kinase 1)
- Srpk2 (serine/arginine-rich protein specific kinase 2)
- Stau1 (staufen double-stranded RNA binding protein 1)
- Tarbp2 (TARBP2, RISC loading complex RNA binding subunit)
- Tmem39a (transmembrane protein 39a)
- Tmem41b (transmembrane protein 41B)
- Tnf (tumor necrosis factor)
- Top2a (topoisomerase (DNA) II alpha)
- Top2b (topoisomerase (DNA) II beta)
- Trim28 (tripartite motif-containing 28)
- Trim38 (tripartite motif-containing 38)
- Trim6 (tripartite motif-containing 6)
- Vapa (vesicle-associated membrane protein, associated protein A)
- Vapb (vesicle-associated membrane protein, associated protein B and C)
- Vcp (valosin containing protein)
- Zc3h12a (zinc finger CCCH type containing 12A)
- Zc3hav1 (zinc finger CCCH type, antiviral 1)
- Zfp809 (zinc finger protein 809)
- Znfx1 (zinc finger, NFX1-type containing 1)
- Znrd2 (zinc ribbon domain containing 2)
